microRNA set: aminergic neurotransmitter loading into synaptic vesicle (GO:0015842)
Species: Homo sapiens
Database: miEAA, GO Annotations indirect mature

microRNAs (3):
hsa-miR-4639-5p, hsa-miR-431-5p, hsa-miR-6507-5p
